Talaromyces stipitatus ATCC 10500: curated Gene Ontology annotations
Source: UniProt-GOA
Evidence codes: EXP inferred from experiment; ISS sequence or structural similarity

(S)-2-hydroxy-acid oxidase activity (molecular function, GO:0003973)
- TSTA_043820 (L-lactate dehydrogenase (cytochrome)): enables, EXP PMID:34555022

L-lactate dehydrogenase (cytochrome) activity (molecular function, GO:0004460)
- TSTA_043820: enables, EXP PMID:34555022

L-lactate oxidase activity (molecular function, GO:0120572)
- TSTA_043820: enables, EXP PMID:34555022

aspartic-type endopeptidase activity (molecular function, GO:0004190)
- pepA (Penicillopepsin-1): enables, ISS

feruloyl esterase activity (molecular function, GO:0030600)
- P0CT85 (Feruloyl esterase A): enables, EXP PMID:15006424
- faeB (Feruloyl esterase B): enables, EXP PMID:15006424
- faeC (Feruloyl esterase C): enables, EXP PMID:15006424

metallocarboxypeptidase activity (molecular function, GO:0004181)
- ecm14 (Inactive metallocarboxypeptidase ecm14): NOT enables, ISS

signal peptidase activity (molecular function, GO:0009003)
- sec11 (Signal peptidase complex catalytic subunit sec11): enables, ISS

endoplasmic reticulum membrane (cellular component, GO:0005789)
- sec11: located in, ISS

extracellular region (cellular component, GO:0005576)
- P0CT85: located in, ISS
- pepA: located in, ISS
- faeB: located in, ISS
- ecm14: located in, ISS
- faeC: located in, ISS

mitochondrial intermembrane space (cellular component, GO:0005758)
- TSTA_043820: located in, ISS

vacuolar membrane (cellular component, GO:0005774)
- TSTA_032680 (Vacuolar membrane protease): located in, ISS

vacuole (cellular component, GO:0005773)
- ecm14: located in, ISS
